MP_CYSTOLITHIASIS
Mus musculus, MSigDB 2026.2.Mm, Mammalian Phenotype Ontology

caliculi, or a solid concretion or crystal aggregation, found in the urinary bladder; often embedded in a glycoprotein matrix which may also contain some nonglycoproteins when associated with infection

Exact source: MP:0011625

Members (17):
Afdn, Ahr, Aprt, Arih2, Atp6v0a4, Caskin1, Chrna3, Cwc22, Dennd2c, H2-Q10, Meis3, Mocs2, Otc, Plppr5, Proser2, Slc3a1, Uox
